Organism: Homo sapiens
Source: miEAA, GO Annotations indirect mature

microRNAs (153):
hsa-miR-1-3p, hsa-miR-106b-5p, hsa-miR-1197, hsa-miR-1199-5p, hsa-miR-1226-3p, hsa-miR-1237-5p, hsa-miR-1283, hsa-miR-1286, hsa-miR-130b-5p, hsa-miR-132-5p, hsa-miR-1321, hsa-miR-1343-5p, hsa-miR-139-3p, hsa-miR-142-3p, hsa-miR-149-3p, hsa-miR-150-5p, hsa-miR-155-5p, hsa-miR-17-5p, hsa-miR-186-5p, hsa-miR-1908-5p, hsa-miR-1913, hsa-miR-192-5p, hsa-miR-20a-5p, hsa-miR-20b-5p, hsa-miR-2116-3p,
hsa-miR-215-5p, hsa-miR-216b-3p, hsa-miR-217-5p, hsa-miR-25-5p, hsa-miR-302b-5p, hsa-miR-302c-5p, hsa-miR-302d-5p, hsa-miR-30c-5p, hsa-miR-3117-3p, hsa-miR-3143, hsa-miR-3150a-3p, hsa-miR-3169, hsa-miR-3175, hsa-miR-3178, hsa-miR-3180, hsa-miR-3180-3p, hsa-miR-3180-5p, hsa-miR-3183, hsa-miR-3191-3p, hsa-miR-3196, hsa-miR-324-3p, hsa-miR-329-3p, hsa-miR-335-5p, hsa-miR-3614-3p, hsa-miR-3615,
hsa-miR-362-3p, hsa-miR-377-3p, hsa-miR-382-3p, hsa-miR-3913-3p, hsa-miR-3940-3p, hsa-miR-4270, hsa-miR-4418, hsa-miR-4441, hsa-miR-4469, hsa-miR-4485-5p, hsa-miR-4488, hsa-miR-4524a-3p, hsa-miR-455-3p, hsa-miR-4639-3p, hsa-miR-4663, hsa-miR-4672, hsa-miR-4697-5p, hsa-miR-4713-5p, hsa-miR-4716-3p, hsa-miR-4722-5p, hsa-miR-4723-3p, hsa-miR-4728-5p, hsa-miR-4731-3p, hsa-miR-4739, hsa-miR-4756-5p,
hsa-miR-4759, hsa-miR-4763-5p, hsa-miR-4767, hsa-miR-4768-5p, hsa-miR-4779, hsa-miR-4801, hsa-miR-4803, hsa-miR-509-3-5p, hsa-miR-509-5p, hsa-miR-519d-3p, hsa-miR-520a-5p, hsa-miR-525-5p, hsa-miR-532-3p, hsa-miR-548ac, hsa-miR-548ae-3p, hsa-miR-548ah-3p, hsa-miR-548aj-3p, hsa-miR-548am-3p, hsa-miR-548aq-3p, hsa-miR-548bb-3p, hsa-miR-548d-3p, hsa-miR-548h-3p, hsa-miR-548j-3p, hsa-miR-548x-3p, hsa-miR-548z,
hsa-miR-5690, hsa-miR-5696, hsa-miR-603, hsa-miR-6074, hsa-miR-615-5p, hsa-miR-629-3p, hsa-miR-642a-5p, hsa-miR-6499-3p, hsa-miR-6516-5p, hsa-miR-658, hsa-miR-663a, hsa-miR-6715b-3p, hsa-miR-6731-5p, hsa-miR-6741-3p, hsa-miR-6751-3p, hsa-miR-6754-5p, hsa-miR-6758-3p, hsa-miR-6763-5p, hsa-miR-6768-5p, hsa-miR-6769b-3p, hsa-miR-6785-5p, hsa-miR-6787-5p, hsa-miR-6794-5p, hsa-miR-6795-5p, hsa-miR-6807-3p,
hsa-miR-6807-5p, hsa-miR-6812-3p, hsa-miR-6815-3p, hsa-miR-6816-5p, hsa-miR-6817-3p, hsa-miR-6821-5p, hsa-miR-6825-5p, hsa-miR-6833-3p, hsa-miR-6845-3p, hsa-miR-6847-5p, hsa-miR-6867-3p, hsa-miR-6873-3p, hsa-miR-6877-5p, hsa-miR-6883-5p, hsa-miR-6887-5p, hsa-miR-6892-3p, hsa-miR-7110-3p, hsa-miR-7113-3p, hsa-miR-7154-3p, hsa-miR-7845-5p, hsa-miR-7977, hsa-miR-8083, hsa-miR-8085, hsa-miR-8485, hsa-miR-873-5p,
hsa-miR-92b-5p, hsa-miR-93-5p, hsa-miR-939-5p

microRNA set: regulation of endocytic recycling (GO:2001135)
